PMC2685877__F1
Homo sapiens, Harmonizome dataset PFOCR Pathway Figure Associations 2023

Combined Yeast-derived Beta-Glucan with Anti-tumor Monoclonal Antibody for Cancer Immunotherapy. (Pathway Figure Optical Character Recognition, )

Study: PMC2685877
Link: https://pfocr.wikipathways.org/figures/PMC2685877__F1.html
Set type: pathway

Genes (7):
APC C3 C5 CD28 CD4 CD40 TH
